Organism: Homo sapiens
Source: Enrichr library COVID-19 Related Gene Sets 2021
Set type: gene sets from coronavirus studies: infection signatures, host interactors and screen hits
Resource: https://maayanlab.cloud/covid19/

Genes (456):
ABCC5, ABHD16B, ABLIM3, ACSL6, ACSM3, ACTR3B, ACVR2B, ADCY3, ADI1, ADIPOR1, AGPAT4, AHCYL2, AHSA1, AHSP, AKAP11, ALOX12, ALPK3, AMD1, ANK1, AP3M2, APC, APOD, AQP1, AQP10, ARFGAP1,
ARHGEF7, ARL17A, ARL4A, ARPC1A, ARRDC4, ASB9, ATG16L1, ATG4B, ATXN3, BABAM1, BAG1, BAG3, BBC3, BCL2L13, BFSP2, BMP8B, BMPR2, BSDC1, BTG1, CA1, CA2, CA5B, CACYBP, CAPN3, CARHSP1,
CASP10, CBFA2T3, CBX5, CCDC117, CCDC17, CCDC30, CCP110, CCSAP, CCT3, CDK16, CDK20, CDK2AP1, CDKL1, CDR2, CDYL2, CEACAM6, CELF3, CENPF, CEP41, CEP57L1, CETN2, CGA, CHORDC1, CHST6, CLEC17A,
CLEC4G, CLIP2, CMTM4, CNNM4, COBLL1, COL8A2, CPT1A, CR1L, CREBL2, CRIP2, CRISP3, CRYBA1, CTNNAL1, CTSG, CWC15, CXXC5, CYB561D1, CYB5D1, CYP2S1, DCLK2, DDIT4, DDX27, DDX50, DEFA3, DENND2A,
DERL3, DNAAF2, DNAJA1, DNAJA4, DNAJC6, DNASE1L2, DOT1L, DYRK3, EBI3, EBLN2, EFHC1, EIF1B, EIF3J, EIF3L, EIF4A2, ELANE, EML6, ENC1, EPB42, EPHB6, ERG, ERGIC1, ERN1, F2RL1, FABP3,
FAM133B, FAM13A, FAM20A, FAM43A, FBLIM1, FBXO31, FGF9, FHL1, FKBP4, FKRP, FOXJ2, FTL, FXR1, FXYD1, GADD45A, GCSAM, GEMIN4, GEMIN5, GFOD2, GID4, GIGYF1, GKAP1, GMDS, GMNN, GMPR,
GOLGA3, GPATCH8, GPR160, GPR180, GRB7, GSE1, GSTM3, HADHB, HAUS8, HEBP2, HECTD4, HEMGN, HMGA1, HMGN1, HOXC4, HSBP1L1, HSD17B1, HSP90AB1, HSPA2, HSPA4L, HSPA8, HSPB1, HSPD1, HSPH1, HTRA4,
HYAL3, HYPK, ICA1, ICAM4, IFT80, IKZF5, INF2, INHBA, INTS8, ISG20L2, ITGAE, ITLN1, JMJD6, KAT2B, KIAA1958, KIF24, KLF9, KLHL25, KLHL36, KLHL7, LANCL3, LARP7, LCORL, LMNA, LONRF2,
LRIF1, LRRC1, LRRC24, LRRC32, LSM12, LTF, LUC7L, LY6G6D, MAP10, MED30, MGRN1, MLLT11, MMP1, MMP28, MRPS6, MXI1, MYH7B, MYL4, MZT1, NAA30, NAALAD2, NBEA, NBN, NCAPD2, NCDN,
NDRG3, NDUFA5, NDUFAF2, NEK4, NFIA, NFKBID, NFRKB, NGRN, NKD2, NMD3, NOM1, NOSTRIN, NPFF, NPRL3, NR1D1, NR4A3, NSUN6, NT5DC3, NUAK2, NUCB2, NUDT4, NUDT9, NUP43, NXF1, NXT2,
OBSCN, OCIAD2, OLFM4, OTUD1, OTUD6B, P4HTM, PANX1, PAQR9, PCBP2, PCMTD1, PDCD10, PDE3B, PDIA5, PDIK1L, PDLIM1, PER1, PGA4, PGAP1, PHC1, PHOSPHO1, PIAS4, PLCB2, PLCD4, PLK3, PLK4,
PLVAP, PMAIP1, POU2AF1, POU6F1, PPID, PPP1R12B, PPP2R3A, PPP2R3C, PRC1, PRDM15, PRDM5, PRKAB2, PRKAR2A, PRMT7, PRODH, PRPF39, PRPSAP2, PRTFDC1, PRTN3, PSAT1, PSMD5, PTCD1, PTCD2, PTGER4, PTGES3,
PTK2, PTPDC1, PURB, PXMP2, PXT1, RAB13, RAD54B, RAD54L, RANBP1, RANBP10, RASD1, RBFOX2, RBM12B, RBM33, RBM34, RBM41, RCHY1, RGS10, RIF1, RNF11, RPL22, RPL24, RPL38, RPLP0, RPS29,
RRP8, RSL24D1, RUNDC1, RUNDC3A, RWDD3, SAAL1, SAG, SCMH1, SEMA4F, SERF2, SESN3, SETMAR, SFT2D3, SH2D3A, SIPA1L3, SLC25A20, SLC25A42, SLC30A4, SLC39A3, SLC43A1, SLC4A1, SLC5A3, SLC6A9, SMARCB1, SMN2,
SNAPC3, SNRNP48, SOCS2, SOCS4, SOX6, SPECC1, SPECC1L, SPIN1, SRSF12, SSX2IP, ST13, STARD4, STIP1, STK17A, STRC, STXBP6, SUCO, SUGP2, SVIP, SYNJ2, TBCEL, TCP11L2, TEN1, TFDP2, TFPT,
TGFBR3L, THAP9, THBS3, TIGD1, TIGD7, TLE1, TM4SF20, TMCC2, TMED8, TMEM123, TMEM181, TMEM183A, TMEM230, TMEM237, TMEM54, TMIGD3, TMPRSS9, TNNI3, TOMM34, TOX2, TPM1, TPPP, TPT1, TRAK1, TRAK2,
TRAT1, TRIM45, TRMT2B, TSC22D3, TSPAN7, TSPO2, TSTD3P, TTC23, TTLL4, TUBB2B, TUBB3, TYW5, UBAC1, UBE2F, UBFD1, UBN2, UFC1, USP12, USP37, USP51, USP54, VASN, VEZT, WFIKKN1, XRCC2,
YAF2, YOD1, ZBED3, ZBTB14, ZBTB20, ZBTB44, ZFAND4, ZKSCAN3, ZKSCAN4, ZMYND8, ZNF114, ZNF174, ZNF215, ZNF224, ZNF329, ZNF343, ZNF410, ZNF426, ZNF460, ZNF470, ZNF484, ZNF490, ZNF547, ZNF596, ZNF620,
ZNF696, ZNF773, ZNF783, ZNHIT3, ZSCAN16, ZSWIM1

Set: Top 500 down genes for SARS-CoV-2 infection in Rhesus macaques at Group 3 dose in PBMCs at 1 DPI from GSE156701
Study: GSE156701
